Organism: Rattus norvegicus
Source: Rat Genome Database Pathway Ontology annotations
Evidence codes: IEA electronic annotation

Genes annotated directly: IEA from KEGG (15):
B3galt4 B4galnt1 Glb1 Hexa Hexb Slc33a1 St3gal1 St3gal2 St3gal5 St6galnac3 St6galnac4 St6galnac5 St6galnac6 St8sia1 St8sia5

Pathway: ganglioside metabolic pathway
Those metabolic reactions involved in the synthesis, utilization and/or degradation of gangliosides - any of a group of glycosphingolipids in which the polar head group on ceramide is a sialic acid. Their names include letters and numbers where the letters M, D and T indicate the number of sialic acid residues in the molecule - one, two or three, respectively.
Identifier: PW:0000164
Parent terms: is a glycosphingolipid metabolic pathway
